Organism: Homo sapiens
Source: ChEA3 tissue library, endocrine glands
Content: genes co-expressed with the factor in samples of this tissue

Co-expressed genes (300):
CUBN, MAGI1, GRHL2, ZNF589, TRMT9B, TMEM232, FGFR2, CHD6, NEBL, USP54, WDR72, L3MBTL4, BCL2, DNAH6, MYO5C, MPPED2, CCDC191, ELMO1, OR2A7, PGBD2, LRP2, POLI, PFKFB2, MTR, LRIG3,
PLEKHH1, ITPR1, SECISBP2, NMNAT1P1, RAPGEF2, ZNF471, PLEKHA1, BMPR1A, SPTLC3, PIK3C3, KMT5B, PXK, UBR2, NR3C2, SYNE2, CBR4, DOCK1, DNAH7, RALGPS1, PRKCQ, GOLGB1, PATJ, NHLRC3, CTNND1, FRAS1,
ALDH5A1, N4BP2, WWOX, RALGAPA2, STOX2, SPATA7, NTRK2, ZFP62, C2CD5, RP11-848G14.5, SCUBE3, PBX1, RYR2, PCM1, GLG1, FRMD4B, PTPN4, OCLN, GTF2IRD2B, STK33, STXBP5L, IFT172, PTPN13, NCOR1, DNM1P47,
EFCAB6, PRMT9, RBM47, COL25A1, CFLAR, DNAAF9, CLN5, CAPN7, ASAH1, ATP8A1, BLTP1, IYD, IPCEF1, SHPRH, EFHC1, UTRN, RP11-342L8.2, SH3BGRL2, RP11-317B17.4, ERVW-1, LRBA, CDON, CPLANE1, BRD10, HOMER1,
RP11-255H23.2, TSGA10, MATN2, TSHR, SLC12A8, UVSSA, ABAT, LIMCH1, CFAP70, TRDMT1, SMARCA2, CTD-2553L13.7, BCAS3, SLC20A2, PRDM11, ITSN2, SPG11, SSR1P1, BAZ2B, PTPN21, EPB41L5, RP11-73E6.2, DICER1, SORT1, GOLGA8N,
FHDC1, SASH1, NSD1, N4BP2L2, TRAK1, KLHL3, BPTF, TBCK, FBXO34, PRDM5, SETX, ADGRA3, CRYBG3, EPHA3, LRRC37A2, AFF1, NEK11, ZNF33A, RPL12P20, FOCAD, RP3-388M5.8, ACOT11, ZNF250, RP11-403I13.10, AC026348.1,
AHCYL2, AC124312.1, DZIP3, RORC, RP11-6J24.3, MYO9A, IRS4, ATP9B, RNF144B, VPS13D, SLC4A4, TRIM2, ZNF875, HYDIN, TG, ZNF676, RP11-1264N5.1, ALPK1, UQCRFS1P3, ZNF91, IFT88, FAXDC2, GTF2I, TRANK1, CEP128,
SCAF11, THADA, ARID1B, RP11-528A10.2, LRRC2, ADD3, FRA10AC1, SLC39A11, LRP8, KIAA0825, GSAP, ARAP2, PKHD1L1, ZNF804B, SLC26A4, NT5C2, TIGD1, SNX29, MAGI3, ENPP7P10, SORL1, ZNF84, CROT, DZANK1, RBL2,
GOLGA2P5, KLHL14, FBXO25, SATB1, HERC2, CMTM4, SNED1, PPFIBP2, ZNF606, FAM184A, APBB2, CFAP43, HECTD4, PARP8, RP11-114N19.5, HMGN2P28, FARP1, TTC12, MRTFB, TARBP1, RP11-73M18.11, RP11-655B23.1, PLA2R1, SPECC1L, USP17L2,
NKTR, RP1-3E10.2, OCA2, CSGALNACT1, PBX4, DDX17, AMY2B, LRP1B, CCDC85A, KAT6B, KIAA1671, ACAD8, HERC1, GPRASP1, RP11-320P11.1, AC104058.1, CYBRD1, ZNF148, PRTG, REV1, SH3YL1, CCDC187, SGMS1, ZNF252P, RP11-124L9.2,
ARHGEF5, RP11-220I1.4, OFD1, KIT, KSR1, KDM1B, AKR1B15, CPQ, FBXO15, ZC3H11D, ATP13A4, ITGA9, PPWD1, TEX47, ADGRL2, SEMA3D, GNA14, IGF1R, BOC, ECHDC2, ACADSB, WSCD2, TASOR, TMT1A, PAX8,
RP11-529A4.4, RP11-98J23.1, ZNF354B, CDH1, DEPTOR, OR1F12P, ARHGAP31, SETD3, IFT140, HSD17B4, ABI2, RP11-484L7.2, ESYT3, AIF1L, NEGR1, MARF1, LIMK2, IFTAP, PRUNE1, IFT81, LIPG, AL023806.1, CHD7, CREB3L2, NEK1

Transcription factor: ZNF33B (zinc finger protein 33B)
